Set: PMC8141444-jitc-2020-001335supp007.xlsx-Blatt 1 - Combi Overlap across-Down By UNC-0638 EPZ011989
Species: Homo sapiens
Database: Enrichr library Rummagene signatures
Study: PMC8141444
Set type: gene sets mined from supplementary tables of open-access papers
Resource: https://rummagene.com/

Labelled down (505):
EXOSC5, LAS1L, METTL15P1, GLO1, ATR, EMG1, ZNF496, PACSIN3, NDC1, DCUN1D4, MIS18BP1, ZNF235, KIF27, COL6A2, ATL3, RBFA, RRP7A, DCUN1D2, CDCA7, CEP44, MFSD2B, NDUFAF7, ZNF419, PRR11, H4C14,
ZNF420, PIK3C3, PPP1R14B, ARHGAP28, PPID, ADA, ZNF722, SMS, PUS7, TCFL5, KIF2C, MAK16, NUP210, AK2, ADAMTS4, KIF20B, NMT2, SLC4A5, TUBB4B, TTK, GPN3, DHFR2, DDX21, TAMM41, CORO1A,
DNAJA3, DDX10, RHEBL1, SH3PXD2B, RBL1, KIF23, GTF2IRD1, PLTP, ASS1, LACTB, MRPS34, SLC39A4, CSE1L, FARSB, P4HA1, CDK1, MTSS2, PCMT1, BUB1, GTF3A, NUP155, UCHL5, USP37, CEP55, RNASET2,
PDS5A, PDAP1, MCM8, SSB, NXN, PLIN2, ATIC, TLCD1, H4C9, RFLNB, LYAR, RUMY4, PREP, RPS6KA3, H4C15, CDCA7L, MTIF2, FOSL2, XPO6, NPM3, TXNDC17, PMS1, RFT1, HSPA4, ANAPC1,
HK2, ARHGEF6, ENO1, ZNF266, ITPRIP, SSH2, METAP1, APOL6, CNOT6, GPN1, TRABD, NOLC1, ALG3, TMA16, DDX18, CSNK2A3, CDCA3, ZNF484, SEC63, CTNNBL1, ZNF561, ZNF566, GPANK1, MTHFD1L, PRDX1,
WDR4, OPA1, NFIC, SNRPC, RFC1, TPX2, ZNF274, ZNF569, ZC3HAV1, CWC27, HMMR, RUMY1, E2F1, ASF1B, CCT8, FKBP4, PCLAF, ZNF506, STAC, ZNF217, KIF9, KDM3A, H4C11, TXLNG, TAF5,
LDB2, COQ3, ORC1, HDDC3, PGAM4, AURKB, SNRPA, SLC35A3, PRDX4, TRAP1, ARHGAP11A, RAD18, USP39, KIF15, ERCC6L, TSPO, HSPD1, GUF1, FRZB, PGAM1, BNIP3, PPP1R3B, DPAGT1, CA14, METTL15,
ZFP82, CDCA2, RAB5C, PGK1, SORD, ELP2, ADAMTS2, SCARA3, MTHFD1, KRAS, TMEM209, CTNNAL1, NUDT4, POC1B, RUMY2, MITD1, PRSS12, PTPRF, WDHD1, PLAAT1, ZCCHC9, CDKN3, TFAP4, RRP7BP, ANAPC5,
SRP72, ARHGAP19, ATP1B3, TOR4A, RUVBL2, KIF22, H4C3, ZNF735, TRIM65, ARL4D, CENPE, METTL8, SAE1, ZNF317, RPA3, LRP4, SLC10A4, VRK1, EIF5A2, ABCB6, ANP32E, RAB12, ECI2, TEX19, CCDC77,
ASPH, PSIP1, ZNF562, TAF6, PTTG3P, THOC5, FBLN1, CCNB2, ZNF263, MRPS18C, ZNF773, BAG4, SEPTIN11, IMPDH1, PPAT, YDJC, CKS1B, PKN3, HSDL2, GTPBP4, UGCG, ZNF667, CENPK, UQCC5, DNPEP,
UTP18, CWF19L1, ZNF268, NIPSNAP2, USP45, TOP2A, ENTR1, IPO5, H4C1, GART, RNASEH2A, NAT10, MSH6, ATF7IP2, GEMIN5, DIMT1, SEH1L, ERLIN1, CCDC136, SLC7A5, GPR180, H4C13, ADNP2, CDT1, RFXAP,
METTL21A, ADAT2, KLF7, SNRPB, CLPX, CHEK2, GMNN, FANCG, PTTG1, ERFE, INVS, PRIM1, NAA25, DHX40, CCDC59, SLC37A4, DPH6, WEE1, RMI2, SETD7, NUF2, DUS4L, RCCD1, SFT2D1, MRPS30,
BCL2L12, BIRC5, NUDT2, SCARB1, PSMG1, ZNF600, PTK2, SLC1A5, TTC9C, GALM, AGTPBP1, NRARP, H4C2, RTTN, YWHAE, SNRPA1, TIMM50, GMPS, EIF2AK4, ZNF426, DOCK6, RUMY3, TSR1, PTPMT1, DHFR,
SLC29A1, CCNB1, EEF1AKMT3, SASS6, GINS1, SACK1D, KIF14, CCNA2, NDUFAF2, MIPEP, POLA2, MALSU1, HJURP, EXOSC7, CDC25C, NOA1, H4C6, COA7, ZNF493, EEF2K, KCNJ11, ABCE1, FKBP5, NOD1, MIS18A,
BRIP1, VPS11, DLGAP5, TBL1XR1, KIAA1143, TTC27, MASTL, ATAD2, LPAR3, YARS2, G2E3, HAUS5, DEPDC1, CHEK1, CHAF1B, H4C5, RFC3, HPRT1, DNAJC2, EBNA1BP2, SNAPC5, GAL, H4C8, E2F2, NLGN2,
PSRC1, ZNF486, PLCD3, TKT, CWH43, BUB1B, KNSTRN, MELTF, TACC3, PDCD2L, NFKB2, MRPL37, SRPK1, DZIP1L, SIN3A, H4C16, TFB1M, EXO1, ZNF880, ZNF354C, NUSAP1, RPF2, CLEC2D, PTGES3, ATF5,
HSBP1L1, WDR74, UBE2C, EEF1AKMT2, AURKA, THAP4, WARS1, MTHFD2, EXOSC4, ZNF551, CHRNA9, WDR76, RTN4IP1, NUDT5, SOD1, NME4, CALML4, CSNK2A1, MAP4, KATNB1, PTK7, FKBP1B, DIAPH3, ZNRD2, AGTRAP,
FSCN1, CARM1, CAD, CNIH4, DSCC1, SOX2, HAUS6, DAP3, NCAPD2, NXPE3, KMT5A, H4C4, STAG3, BAG2, BRCA1, CTH, DARS2, HIRIP3, DPCD, XPO1, IPO7, COQ2, COLGALT1, SPC25, AHCTF1,
NPM1, NLE1, CEP57, FANCI, PAICS, CCDC34, VDAC1, PRDX6, KNTC1, CLIC4, NSMCE4A, POC1A, CSTF3, ESPL1, MYO19, FAM219A, SHMT1, MTFP1, RANBP1, ZNF679, RFC2, RAD51, PHF19, ADSL, TATDN1,
H1-4, ZNF354A, CEBPZOS, GABPB1, ALKBH2, PLEKHG3, NSD2, PA2G4, ARRDC3, PTTG2, RFWD3, EYA1, UCK2, APRT, GTF2E2, SPAG5, SETD6, ZNF136, CENPH, ABCB7, ZNF260, REXO2, FBL, HES7, VEGFC,
PALM, H4C12, ERP29, PRKD2, HDGF
